Organism: Homo sapiens
Source: HGNC gene groups

Members (5):
- ULK4
- ULK1
- ULK2
- ULK3
- STK36 (serine/threonine kinase 36)

Gene group: Unc-51 like kinase family (ULK)
Serine–threonine protein kinases of the Unc-51 like kinase (ULK) family are found across eukaryotic species, with the best-characterized members found in metazoans and plants. In mammals the family has four active kinases (ULK1, ULK2, ULK3, and STK36 (Fused homolog) and one pseudokinase (ULK4). The active kinases function in multiple well-studied biological processes: ULK1 and ULK2 act in autophagy pathways in starvation responses, ULK3 is a regulator of the sonic hedgehog signaling pathway, and Fused kinase was first identified in Drosophila as a kinase of the Hedgehog (Hh) signaling pathway. Studies in the flagellated protist Leishmania mexicana show the pseudokinase ULK4 is a positive regulator of STK36 in a pathway required for stable assembly of motile cilia. References: PMID:36989043, PMID:32814032.
Identifier: HGNC group 3770
